GO term: negative regulation of mature B cell apoptotic process
Species: Gallus gallus
Database: Gene Ontology annotations
Description: Any process that stops, prevents, or reduces the frequency, rate, or extent of mature B cell apoptotic process.
Identifier: GO:0002906
Synonyms: down regulation of mature B cell apoptosis; down-regulation of mature B cell apoptosis; downregulation of mature B cell apoptosis
Parent terms: is a negative regulation of B cell apoptotic process; is a regulation of mature B cell apoptotic process
Regulates: negatively regulates mature B cell apoptotic process
Aspect: biological process
Evidence codes: IEA electronic annotation

Genes annotated directly (2):
- CD74 (CD74 molecule): involved in, IEA
- MIF (macrophage migration inhibitory factor): involved in, IEA
